C4orf33 (Homo sapiens): relations recorded in curated interaction databases

C4orf33 interacts with CASP6 (IntAct) [PMID 32814053]; DCXR (BioGRID) [PMID 26344197]; DDX39A (BioGRID) [PMID 32393512]; LAMP2 (IntAct) [PMID 32814053]; SH3GLB1 (IntAct) [PMID 32814053]; TRIP13 (IntAct/BioGRID) [PMID 25416956, 31515488, 32296183]; VAC14 (IntAct/BioGRID) [PMID 25416956, 29892012, 31515488, 32296183].